# NCI-H2122

Organism: Homo sapiens
Source: Harmonizome dataset Klijn et al., Nat. Biotechnol., 2015 Cell Line Gene CNV Profiles
Set type: cell line
Association: gene-cell line associations by copy number variation of gene across cell lines
Measurement: copy number variation by microarray

High copy number (751):
SMIM12, TMEM35B, LOC653160, C1orf122, MANEAL, YRDC, POLR2M, LDC1P, SFPQ, DLGAP3, CPEB1, GOLGA6L4, UBE2Q2P2, GOLGA6L10, GOLGA2P10, LOC727751, GOLGA6L9, RPS17, ADAMTS7P1, GCOM1, EMBP1, MIR2116, LDHAL6B, SECISBP2L, MIR4716,
GALK2, COPS2, NDUFAF4P1, MIR184, LOC729911, ANKRD34C, TMED3, ZMYM6, TLN2, MIR190A, ARNT2, ZNF592, LINC00052, ALDH1A2, FBN1, MGC15885, LOC645405, MEX3B, AIRIM, ALPK3, SLC28A1, SAXO2, UNC13C, MNS1, TEX9,
SMAD3, CCNB2, EFL1, GOLGA2P11, GRAMD2A, RNF111, IQGAP1, TLE3, MIR629, MIR383, ANXA2, PDE8A, SLC27A2, C2CD4A, ATP8B4, C2CD4B, AAGAB, AQP9, NGRN, TMOD2, GDPGP1, RFX7, CIB1, SEMA4B, TTLL13,
MIR3713, SCG3, WDR72, LINC00930, ABHD17C, FAM227B, SCAPER, LOC284648, VPS13C, ICE2, RGS16, RNASEL, SENP8, FGF7, LOC100506530, LYSMD2, LINC00923, GABARAPL3, ZNF774, TYRO3P, ETFA, ISL2, DMXL2, GCNT3, ARRDC4,
GTF2A2, BNIP2, LARP6, THAP10, LINC01226, DTWD1, PKM, GOLGA6L3P, FAM81A, RHBDL2, LOC440313, MYO9A, LIPC, SGCZ, NR2F2-AS1, MIR1469, NR2F2, XPR1, LOC100507311, FAM163A, CEP152, LINC01699, OR4F13P, ASB7, LOC100128108,
MIR3121, TM2D3, TARS3, GOLGA8VP, ACBD6, ARPC5, LINC00924, LHX4-AS1, APOBEC4, MIR1302-10, DDX11L9, OR4F4, FAM138E, WASH3P, KIAA1614, MCTP2, GPR161, LINC00927, OR4F6, OR4F15, LINS1, MIR1255B2, GPA33, DCAF6, LOC100128751,
APTR, STYXL2, MPC2, ADCY10, LINC00626, MAEL, TSEN15, DPT, ILDR2, CD247, TOR1AIP2, LOC100505918, CEP350, TOR1AIP1, MIR557, PHTF2, XCL1, XCL2, RSBN1L, LMX1A, TBX19, DNAJC2, PMPCB, CREG1, PTPN12,
TMEM60, FGL2, RPL19P12, PSMC2, DPY19L2P2, TADA1, RPL13AP17, SLAMF6, FMO9P, TMOD3, SLC26A5, DLX5, DLX6, POU2F1, LOC645166, POGK, MAGI2-AS3, MGC72080, NBPF15, CACNA2D1, FLJ37786, PPIAL4E, PPIAL4F, CD84, SLAMF1,
PMS2P9, LOC100505767, OR10J1, PCLO, CD48, S100A7, SDHAF3, DTX2P1-UPK3BP1-PMS2P11, DLX6-AS1, S100A7P3, S100A7A, S100A8, OR10J3, FCER1A, MIR5692A2, MIR5692A1, MIR5692C2, SEM1, PPIAL4D, S100A12, CD36, HGF, SF3A3, NOS1AP, GNAT3,
SPTA1, SEMA3C, S100A9, GNAI1, LOC100506136, MAGI2, FCRLA, OR6N1, NBPF14, PGLYRP4, OR6K2, OR6K3, OR6K6, MIR4654, FCRL5, PCAT1, OR6N2, OR10X1, OR6P1, OR10Z1, LCE6A, SEMA3D, TEX47, OR6Y1, SPATA46,
MIR556, FCRL4, LINC00972, ABCB4, FCGR2A, C1orf226, SMCP, CROT, FCGR2B, SPRR4, LOC100132057, LINC01138, OR10J5, SH2D1B, BET1, TMEM243, LOC100505951, DMTF1, LOC100505932, RGS5, OR10K2, OR10K1, OR10R2, ABCB1, APCS,
IVL, ASNS, SPRR1A, MNDA, KCNN3, ADAM22, MIR5087, FCRL3, RGS4, TP53TG1, PGLYRP3, GJA8, FCGR3A, STEAP4, NUF2, HSPA6, CLDN12, AGBL1, SEMA3A, FZD1, LCE1A, RUNDC3B, LOC284561, GPHRB, NBPF9,
GJA5, RPL31P11, DBF4, SRI, SLC25A40, SAMD9L, VPS50, BCL9, TAC1, GNG11, GNGT1, KPRP, CALCR, PDK4, ACP6, LCE1B, HEPACAM2, ASB4, SAMD9, MIR489, MIR653, MYO1E, RNU6-10P, MIR4652, KPLCE,
LCE4A, GTPBP10, LCE1F, TFPI2, CGNL1, LCE1C, LCE1D, LCE1E, RORA, CDK6, LCE2A, ZNF804B, LCE2C, LCE2B, LCE2D, PPP1R9A, LORICRIN, LCE3E, PRR9, STEAP2, LCE3A, MGC16142, PEX1, LCE3D, LCE3C,
LCE3B, FAM133B, CFAP69, RASGRF1, RBM48, GATAD1, PON3, PON2, MTERF1, PON1, DPY19L2P4, LELP1, STEAP1, ERVW-1, PDZK1, CD160, GPHRA, NXPH1, LOC100505938, SPRR3, NBPF11, RNVU1-7, C1GALT1, LINC00624, PDIA3P1,
FCGR2C, FMO5, AKAP9, LOC100131257, MYC, LOC728989, PER3P1, CYP51A1, LOC100505824, HYDIN2, NBPF12, PRKAB2, ICA1, C15orf32, LETR1, MIR3683, CHD1L, LOC100505921, SPRR2C, SPRR2G, SPRR1B, TP53, RPL29P2, EFNB3, MIOS,
GLCCI1, DNAH2, LCORL, SPRR2F, COLGALT2, NCAPG, TMEM88, NAA38, KDM6B, HSPA7, FCGR3B, WRAP53, LOC284023, THSD4, SCARNA21, RPA3, CYB5D1, CHD3, KCNAB3, TRAPPC1, ATP1B2, CTBP1-DT, FAM184B, LOC100130872, MPDU1,
CD68, FXR2, SOX15, UMAD1, MYH2, POLR2A, LDB2, MAEA, MYH1, SAT2, SHBG, CTBP1, LOC100133461, DCAF16, CTBP1-AS, MIR378D1, SNORA67, SENP3, GLOD4, SPRR2D, MIR4275, SNORD10, SENP3-EIF4A1, EIF4A1, SNORA48,
DBIL5P, SPRR2A, TNFSF13, MYH4, SLIT2-IT1, MED28, GEMIN4, SPRR2B, TNFSF12-TNFSF13, TNFSF12, ZBTB4, CHRNB1, TMEM102, SPRR2E, ZBED11, SLC35G6, MYH8, AFAP1-AS1, LINC01085, C4orf50, FGFBP1, BST1, FGF11, GABRG1, CRMP1,
PITPNA, CD38, FGFBP2, FBXL5, LAP3, USP17L6P, USP17L9P, FAM90A26, USP17L15, USP17L12, USP17L13, USP17L11, USP17L10, USP17L17, USP17L18, HMX1, USP17L19, USP17L28, LOC100288392, USP17L22, USP17L20, LOC650293, USP17L30, USP17L27, USP17L5,
USP17L29, USP17L26, USP17L24, USP17L25, USP17L21, TMEM220, TLCD3A, MYO1C, CNTROB, LOC391636, ADPRM, SCO1, TADA2B, GRPEL1, MAGOH2P, RAB28, MYH3, NKX3-2, LINC01097, MRM3, LOC100505912, CC2D2A, TBC1D14, LINC01096, TAPT1-AS1,
C1orf21, PITPNA-AS1, SLIT2, SPEM1, CPEB2, WFS1, SPEM2, SEC11A, HSP90AB2P, UVSSA, LOC100129931, CFAP184, PROM1, ACOX3, RGS12, JAKMIP1, DRD5, SLC2A9, HGFAC, AFAP1, ADGRA3, TAPT1, CLRN2, TRMT44, CPEB2-DT,
KCNIP4, QDPR, CPZ, EVC, GBA3, INPP5K, MIR218-1, TTTY17C, BPY2C, CDY1, TTTY4C, TTTY3, DAZ3, DAZ4, GOLGA2P3Y, CSPG4P1Y, LOC285484, LRPAP1, NLGN2, DOK7, TMED11P, FLJ35816, SPON2, PSAPL1, BOD1L1,
COX7B2, INSYN2A, GPR78, EVC2, MIR5091, ZNF518B, ZNF718, MIR548I2, GAK, TTTY4B, TTTY17B, CDY1B, BPY2B, GOLGA2P2Y, TTTY3B, SLC34A2, MYH10, STX8, PPP2R2C, ADRA2C, LOC389199, RNF212, WDR1, STIM2, TIMM22,
ZNF876P, LINC00955, TMEM175, STK32B, MIR3138, TARS1, FAM86EP, CLNK, KCNIP4-IT1, TBC1D19, ZNF732, MSANTD1, KIAA0232, GABRA2, LINC01587, VPS53, HTT, PNLIPRP3, DGKQ, TMEM238L, CCDC149, SEL1L3, RILP, C1QTNF7, NTN1,
CCDC42, MIR571, MFSD6L, RCSD1, MIR573, DHX15, SMIM20, ZNF141, ATRNL1, MIR4274, CTC1, NOP14-AS1, SLC75A1, MYH13, LINC00324, NOP14, MIR4798, FLJ36777, SORCS2, AURKB, PRPF8, NDEL1, MIR572, CPLX1, SLC43A2,
ZNF721, ABCA11P, PIGG, SLC26A1, FGFRL1, IDUA, GRK4, SCARF1, ARAP2, LOC100129917, MIR95, PFAS, ZMYM4, CCKAR, PIK3R5, PCDH7, GABRA4, STX18-AS1, ABLIM2, PCGF3, HTT-AS, TMEM256, PPARGC1A, PDE6B, BORCS6,
NSD2, HTRA3, MIR4521, LOC100130876, ANAPC4, WSCD1, PIK3R6, PACRGL, PIRT, ATP5ME, MYL5, SEPSECS-DT, GAS7, SPDYE4, RCVRN, NXN, TMEM256-PLSCR3, LOC728392, SOD3, SLC30A9, LIAT1, DCAF4L1, CFAP52, SEPSECS, SLC49A3,
GUCY2D, PI4K2B, DNAH9, CRIPAK, TMEM107, DOCK1, PLSCR3, LOC93622, ADD1, LGI2, LOC100507054, RBPJ, SORCS1, RNF222, SH3TC1, USP43, BEND4, RAB11FIP2, STX18, ZBTB49, ELAC2, NSG1, TMEM33, CRK, KCTD8,
RPL26, RANGRF, ZCCHC4, ENTPD1-AS1, KRABD2, SLC25A35, GRXCR1, SCARNA22, MIR3183, RPL13AP5, OPALIN, MXD4, MIR4800, HAUS3, MIR3157, CCNJ, ZNF518A, LETM1, MAN2B2, SHISA6, CYTL1, FAM53A, CFAP99, EXOC6, LYAR,
HS3ST1

Low copy number (819):
EDC4, NRN1L, PSKH1, NUTF2, SLC7A6, SLC7A6OS, PLA2G15, DPEP3, PSMB10, CTRL, LCAT, SLC12A4, DDX28, DPEP2, ESRP2, PRMT7, DUS2, NFATC3, TANGO6, CHTF8, HAS3, THAP11, CENPT, TSNAXIP1, ZFP90,
LINC00158, ZNF791, SMPD3, CDH1, MIR155, MRPL39, LINC00515, MIR155HG, JAM2, GABPA, ATP5PF, CYYR1, APP, RANBP10, CDH3, SPINT4, ADAMTS1, ADAMTS5, MIR4759, LOC339622, UTP4, LINC00308, LINC00317, D21S2088E, NCAM2,
CXADR, LINC01549, BTG3, LINC00320, POTED, C21orf91-OT1, LOC441956, C21orf91, LINC03147, MIR3156-3, MIRLET7C, MIR99A, MIR125B2, MIR99AHG, LRP1B, TMPRSS15, MIR548X, USP25, NRIP1, ANKRD20A11P, SAMSN1, CHODL, LOC388813, HSPA13, ZNF490,
ABCC13, SAMSN1-AS1, LIPI, RBM11, CTDP1, MLLT10P1, DIPK1C, ZNF516, NAALADL2, NFATC1, FRG1BP, RAD9A, CLCF1, POLD4, LOC100134091, TBC1D10C, PPP1CA, MIR1206, LOC100130987, CARNS1, CNDP2, MIR1204, SART1, MYEOV, RPS6KB2,
PTPRCAP, MIR1207, BCL2, TSGA10IP, CORO1B, PXYLP1, EIF1AD, BANF1, CST6, KLC2, YIF1A, TMEM151A, RAB1B, CNIH2, LINC00881, CATSPER1, SLC7A14, CASC8, LINC00880, MUC20, LOC339298, CD248, MIR3164, RIN1, EPHB3,
MBP, MIR570, MIR570HG, GALR1, TPCN2, SDHAP2, KLHL38, LOC100505920, BRMS1, LRRC31, SPSB4, SEC62, B3GNT1, DRAP1, SAMD7, LOC100128164, GPR160, GPR152, PACS1, CCND1, LTO1, C11orf68, CLDN11, TRIB1, ANKRD13D,
SSH3, GRK2, LRRIQ4, LRRC15, TMEM134, CABP4, MUC4, LOC100287290, ZHX2, CNDP1, POU5F1B, MIR663B, CDK2AP2, KCNAB1-AS2, PITPNM1, SERPINB12, LRRC34, MYNN, TERC, ACTRT3, CABP2, MRAS, MIR1208, TEX35, BDH1,
TRH, SNORD66, EIF4G1, ZBTB38, MIR3137, KDM2A, AIP, FAM131A, ESYT3, GAL3ST3, SMIM21, LOC100129516, ABCF3, AP2M1, EIF2B5, CLCN2, THPO, POLR2H, XXYLT1, SEC16B, PSMD2, CHRD, DVL3, CCAT1, SLC29A2,
IGHMBP2, KCNAB1, DPP3, GSTP1, ECE2, CAMK2N2, GGT8P, DENND3, FBXO15, LINC00887, BBS1, CCNL1, PTGR3, BPESC1, MRPL11, NPAS4, PELI3, RHOD, SYT12, AMOTL2, CYB5A, C11orf86, RARRES1, CLEC20A, KCNAB1-AS1,
VWA5B2, ALG3, MIR1224, CPN2, PC, TIMM21, LOC100505504, LOC646730, MTSS1, TNIK, C1orf220, MRPL21, DNAJB8, TBX10, DNAJB8-AS1, RHD, MRGPRD, NUDT8, DOC2GP, LOC100507391, NDUFV1, MIR922, SKIL, FGF19, SF3B2,
P2RY6, LOC220729, SLCO2A1, LOC647323, PRR23A, FOXL2NB, FOXL2, FGF4, TMEM44, ANXA13, ACY3, MIR3163, TM4SF4, ACTN3, ZDHHC24, RBM14, ACTR3BP2, SHANK2, LOC100505902, PISRT1, NME9, RBM4, APOD, LOC100506191, LOC654342,
SERPINB13, CHRDL2, RBM14-RBM4, RBM4B, SPTBN2, DPPA2P3, PRKCI, PARD6G, LINC00908, TMEM44-AS1, LOC730102, SEMA5B, MIR139, ECT2, LRP5, CTSF, PRR23B, PRR23C, PHC3, KCNG2, LOC100287837, ARHGEF17, KLHL6, P2RY2, RCE1,
LRFN4, CCS, ALDH3B2, SERPINB4, SERPINB3, MRGPRF, ZDHHC19, AHNAK, MIR548K, PPFIA1, CFL1, NCEH1, FADD, CCDC87, HES1, LSG1, CPT1A, C11orf24, ADCY5, SSR3, PDE2A, CTSW, CCDC85B, FOSL1, FIBP,
FGF3, PIGZ, TOP6BL, SERPINB5, MIR4696, SLC66A2, TIPARP-AS1, FAM43A, ALG1L2, MUS81, FAM95A, LOC100131655, SLC51A, GATA2, ZNF285CP, NRM, MDC1, PPP1R18, C3orf36, SMYD1, ZNF236, MIR569, EFEMP2, ARVP6125, NCBP2AS2,
LRATD2, LINC02584, PLXND1, B3GAT3, SERPINB11, ROM1, MTA2, EML3, RPL22L1, TUT1, FLJ44313, EEF1G, CTTN, ATP9B, GHSR, BFSP2, TNFSF10, UNC93B1, SLC45A4, RUBCN, SNX32, HSBP1L1, LOC100505853, CLSTN2, LOC400661,
OVOL1, ANO1, FAM86HP, PLD1, TESMIN, EIF5A2, PA2G4P4, LINC00886, KIAA0040, GAL, LOC90246, FABP1, VEPH1, MGLL, LEKR1, IL12A, LOC100508227, DHX16, MDGA1, ALDH3B1, MIR4788, ANKRD36C, RNF7, SLC66A1LP, SERPINH1,
LOC100507210, AP5B1, SPATA16, BAG6, TXNL4A, APOM, GPANK1, C6orf47, MIR3664, TIPARP, DGKG, DERL1, C3orf70, MIR4646, LY6G5C, LY6G5B, CSNK2B, LY6G6F, ABHD16A, SHANK2-AS3, ANKRD20A8P, MIR4662A, MIR4662B, LY6G6C, LY6G6E,
LY6G6D, MPIG6B, DDAH2, USP35, IER3, FNDC3B, LPP-AS2, GTF2H4, SLC2A2, FBXO32, RBFA, FLOT1, NDUFS8, MIR3118-1, ANKRD20A12P, SFTA2, VARS2, MIR4691, GRK7, MECOM, DZIP1L, A4GNT, PPP6R3, B3GNT5, TUBB,
USP13, LINC00342, KDSR, GDPD5, MCM2, LOC400654, TPRA1, LOC645321, C6orf136, CLIC1, PHLPP1, CNNM3, MAP3K11, ASAP1, KMT5B, EPHB1, ZNF407, ANKRD39, ANKRD23, SEMA4C, DDR1, MUCL3, MIR3118-2, GP5, PDIA5,
AZFP, C18orf63, COPG1, H1-10-AS1, BCL6, FLJ42393, ARAP1-AS2, NTAQ1, FAM178B, FER1L6-AS1, RNASEH2C, KAT5, MRPS22, TMEM212, H1-10, PODXL2, EHHADH-AS1, EHHADH, LINC00305, ARID5A, SERPINB7, FER1L6, ZNF407-AS1, HMCES, NMNAT3,
ZNF572, CHST2, METTL13, PRRC2A, LOC100131635, SIAH2, RASAL2-AS1, GPAT2, FAHD2CP, DHCR7, REEP1, THNSL2, TM4SF1, ATAT1, MFSD1, NADSYN1, HEG1, TCIRG1, PARD6G-AS1, RAB6B, SNORA38, KCNK7, PPT2, LOC100507547, PRRT1,
ASAP1-IT2, LINC00964, EFCAB12, SNORA7B, PPT2-EGFL8, AGPAT1, EGFL8, RPL32P3, ABTB1, RBP1, MIR4640, MIR4462, RBFADN, MSH5, LINC01300, PCYT1A, LOC284294, TNK2, RNF5, RTP2, PTX3, CLDN18, ARAP1, IQCJ-SCHIP1, MSH5-SAPCD1,
GANAB, CHKA, SALL3, PCNX3, MIR3127, CNNM4, IL20RB, CNNM3-DT, NCBP2, SCHIP1, TRIM42, LMAN2L, RELA, LOC339902, LTBP3, FASLG, FER1L5, AGO2, ZNRD2, ZNRD2-DT, FAM89B, EHBP1L1, MCF2L2, H1-8, LINC00885,
MAGEF1, TNN, KANSL3, SERPINB8, RHO, KCNQ3, TNK2-AS1, WWTR1, AIF1, KCTD21, SACK1A, NEURL3, MBD4, SACK1A-AS1, ASAP1-IT1, SNHG33, PLCH1, NRROS, LOC100505710, PAQR9, LINC01210, SOX14, COPB2, NDUFB9, MAP6,
ETV5, ACTL6A, SRPRB, TF, DYNLT2B, FAM86C2P, C3orf80, LOC100507389, GUCY2EP, IFT122, TPRG1, IQCJ, VPS8, ARMC8, VPS4B, PPM1L, SLA, MIR5092, FETUB, HRG, MIR4663, RBP2, MIR5194, SIPA1, MIR4489,
MIR4690, MRPS18B, KRTAP5-7, PPP1R2, KCTD21-AS1, CCN4, LOC100507291, UCP3, UCP2, FOLR1, NSMCE2, RASA2, RELT, ANAPC15, FOLR3, NCAPH, KY, MAP3K13, TMEM41A, PCOLCE2, LOC100287329, LOC100129104, ATP13A3-DT, NCR3, TNF,
LST1, LTB, LTA, RPL8, ZNF34, NRXN2, CLRN1-AS1, IFT80, TATDN1, SCYL1, C8orf76, GMPS, TMEM223, KCNK9, TMEM179B, AHSG, LINC01014, PIGC, NDUFB5, MRPL47, FAM91A1, FBXO45, LOC100507537, HTR3E, TG,
HMSD, TM4SF19-DYNLT2B, SERPINB10, SLC25A36, SERPINB2, AGER, PBX2, GPSM3, LOC100507033, MAL, TRAPPC9, LRTOMT, TM4SF19, KLHL35, WDR53, CLRN1, SNRNP200, CIAO1, ITPRIPL1, ZNF251, HDAC7, LY6H, LAMP3, MELTF-AS1, LOC253573,
FLJ45825, ANAPC13, C1orf105, LINC01565, MIR548AV, ADNP2, HLA-A, C11ORF48, INTS5, CSKMT, UQCC3, SNORA57, SENP5, SLC33A1, WWTR1-AS1, SOCS6, TTC9C, ZBTB3, POLR2G, TAF6L, MISO1, HNRNPUL2-BSCL2, HNRNPUL2, MELTF, DNAJB11,
RTP1, KCNMB2, UBXN1, LOC100289361, IGF2BP2-AS1, FSTL1, LAMTOR1, BSCL2, GNG3, LRRN4CL, TPRG1-AS2, LIPH, SLC9A9, LOC100505797, DBR1, ARL14, DNAJB13, OMP, GPR20, MDFI, EEFSEC, SENP2, GSDMC, CYRIB, MIR3165,
NXF1, NETO1, ARRB1, MIR198, TMEM106C, RNF13, TFEB, TMEM63B, PAK2, SLC9A9-AS1, LINC00578, NMD3, HHLA1, STARD10, STX5, UBXN7, RNU2-1, WDR74, SMCO1, RNU2-2, ADRA2B, ASTL, DUSP2, PROM2, KCNIP3,
RNU6-46P, MRPS5, SQLE, ZNF514, ZNF2, ANKUB1, RNF139, TYW2, MUC13, NMRAL2P, SST, CHRAC1, KPNA4, TRIM59, TMEM127, STARD7-AS1, PFN2, LOC646903, CDV3, SSRP1, CNOT12, ZHX1-C8orf76, LOC100132330, FFAR3, PPP1R10,
TMEM183BP, TRIM43, CRYGS, TBCCD1, LOC100132731, LOC286094, LOC100134240, CFAP92, ACAD9, LOC653712, IGF2BP2, NUMA1, SAPCD1, MASP1, P2RX3, NDRG1, ZNF696, LOC100507316, TOP1MT
